Organism: Mus musculus
Source: miEAA, miRTarBase mature

microRNAs (7):
mmu-miR-181a-5p, mmu-miR-181b-5p, mmu-miR-181c-5p, mmu-miR-181d-5p, mmu-miR-329-3p, mmu-miR-362-3p, mmu-miR-466q

microRNA set: Dagla
